# gamma-delta T cell, thymus

Organism: Homo sapiens
Source: Human Reference Atlas ASCT+B tables
Organ: thymus
References: https://doi.org/10.1126/science.aay3224; https://doi.org/10.4049/jimmunol.1303119

Gene markers (10):
TLE5 SELL SMPD3 ANXA1 SH3BP5 TRDC FCGRT TESPA1 LAT CCR9

Protein markers (7):
CD1a+ CD27+ CD3+ CD45RA+ IFNg- TCRd+ TCRg+

Located in: medulla of thymus
